Relations of Homo sapiens LSM2 in MSigDB transcription factor motif sets, through Pathway Commons

LSM2 has its expression controlled by NRF1; SP1.